GO term: neural crest cell differentiation
Species: Canis lupus familiaris
Database: Gene Ontology annotations
Description: The process in which a relatively unspecialized cell acquires specialized features of a neural crest cell.
Identifier: GO:0014033
Parent terms: is a mesenchymal cell differentiation; is a stem cell differentiation
Child terms with annotated genes: neural crest cell development (41); neural crest cell fate commitment (4); cardiac neural crest cell differentiation involved in heart development (5)
Aspect: biological process
Evidence codes: IEA electronic annotation

Genes annotated directly: involved in, IEA (6):
- EDN1 (endothelin 1)
- EDNRA (endothelin receptor type A)
- FRZB (frizzled related protein)
- HTR2B (5-hydroxytryptamine receptor 2B)
- LRP6 (LDL receptor related protein 6)
- OTUD5 (OTU deubiquitinase 5)

Further genes annotated to more specific terms (40):
CORO1C, SEMA3C, FN1, SEMA3G, JAG1, PEF1, NRP1, KBTBD8, LOC609612, SEMA6D, SEMA3D, SEMA4D, SEMA6C, SEMA3F, NRP2, HAND2, SEMA4C, SOX8, SOX10, SEMA4F, ERBB4, SEMA3A, NOLC1, GFAP, TCOF1,
GSC, SEMA3B, PHACTR4, SOX9, SEMA4G, SEMA4A, SEMA7A, SEMA6A, SNAI2, SEMA6B, LOC479761, SEMA4B, SEMA5A, SEMA5B, SEMA3E
